# FOXS1 (forkhead box S1)

Organism: Homo sapiens
Source: ChEA3 tissue library, liver
Content: genes co-expressed with the factor in samples of this tissue

Co-expressed genes (300):
C1QTNF5, THY1, MROH5, IL34, HEYL, PLVAP, DLL4, SEMA5B, PLXDC1, SOD3, OLFML2B, TNFRSF25, PTP4A3, ADCY4, LZTS1, A4GNT, LINGO1, MTMR9LP, ACTA2, TRBV21-1, RHBDD2, KRTAP5-3, ADAMTS10, SFRP4, LMF1,
SOX13, MGP, VASH1, TMEM204, AEBP1, CRIP2, STX4, NOTCH4, UBXN1, RP11-274B21.3, STX10, AC009014.3, PRELP, TAFA5, INSRR, ZNF219, RPS15AP7, LRRC32, LCN6, TNFSF12, GJA4, OLIG3, MRPS18CP4, RP11-463C14.1, RP11-68E19.1,
ARHGEF15, EXOC3L1, BGN, COX4I2, MYH11, RAMP2, YY1P1, SLC27A1, LCNL1, CLK2, AC006335.2, TRGVA, RP13-650G11.1, ISCA1P3, CEMP1, RP11-62H7.2, HMHB1, U82695.9, LTBP4, RP11-407N8.4, CYGB, AC009133.23, YJU2B, SPARCL1, KRTAP5-6,
PCDH12, ISLR, SMOC2, TYMP, GPIHBP1, GNPTG, GABRD, CBLN1, LY6H, IRF5, IGFBP7, SLC16A11, TRBV10-1, XRCC6P3, PYGO2, SFRP5, RP11-466C23.5, EXD3, AIP, SUB1P4, SOX18, HIGD1B, RP11-101E5.7, PLXNB3, DIPK2B,
TELO2, PRND, OR52N4, RPS29P20, RP11-776A13.2, LTBP3, PDCD1, CD300LG, RP11-622A1.1, AK4P4, SIX5, RPL31P57, GPR4, EEF1D, RP11-514P8.6, MTATP6P26, VPS28, PCED1A, RERGL, GATD1, QTRT1, WDR13, TNFRSF14, FLT4, PCSK1N,
NOTCH3, DNAJC4, HES4, CCS, NPEPL1, TMEM273, NFASC, PLAC9, RGS11, FABP4, IDUA, STMN2, CIMAP1B, PABPC1P7, PODN, RP11-175B9.3, OLFML1, FBXW4, CTD-2550O8.7, SLC26A10P, NSUN5P2, TSPAN4, CACNA1C, JMJD8, HSPB1,
ARAP3, GPR137, SHC2, KIAA1755, CCM2L, ZNF76, BCL7C, DECR2, TMEM119, MAN2C1, TMEM9, ADAMTSL2, DXO, PNKP, ATP5PDP2, AC083822.2, CTB-63M22.1, SAMD1, RASSF4, CSTL1, FAM204CP, ENTPD1, AC096582.9, PSMC1P5, FAM78B,
SMO, PHLDB1, TLE5, HLA-DMA, INAFM1, RP11-114H7.3, PACS2, SULT6B1, TYSND1, CCL11, CTSK, TTLL3, CHIT1, MATCAP1, PIDD1, PRR14, NTAN1, NT5CP1, DZIP1L, FRS3, TMEM259, PCP4, HMGB3P24, ZNF337, MCRIP1,
ZNF467, FTLP19, FLOT1, SOBP, FHIP2B, GLI4, C1QTNF2, PALD1, WNK2, KAT2A, CLDN5, RP11-710M11.1, KRTCAP2, RP11-307L3.2, IRF2BP2, UCN, CCL21, RP11-467L13.4, RPL9P29, RP4-655L22.4, CCDC107, DOCK6, TEX38, CXorf65, TMEM81,
KCNN3, ALDH16A1, CCDC154, FKBP2, CRMP1, CLCN7, PRKACA, TRAJ22, RBM4, ZMIZ2, RP11-64K12.1, RAPGEF3, VPS51, RP11-241I20.4, ZNHIT1, GPHB5, CTD-2575K13.6, CXXC5, TAF6L, MRPL24, DTX3, LGALS9, CARNS1, SSBP4, RHOT2,
RP11-108F13.2, TPGS1, MYOZ1, NHERF2, AL022345.10, PROKR2, DLGAP4, IFFO1, COQ4, RAB11B, PRDX3P4, LHFPL6, FAAP20, BGLAP, RBP1, MEF2D, TMEM163, SLC68A2P, GTF2IP1, NOXA1, ZFTRAF1, RP11-206F17.2, AC079354.6, SRRM3, SSTR5,
PLPP1, LDLRAD2, HSPE1P25, AC004066.2, ASCL2, MYL5, RP11-290P14.2, MYH4, SMTN, PCDHGC3, RP11-159F24.2, SEMA3G, SLC12A9, ADM5, MZF1, CROCC, YPEL3, CTD-2021A8.3, CHST1, GOLGA6L3P, NDUFV1, RPLP2, CTDSP1, TRIM47, GSDMD
